GO term: neural tube development
Species: Mus musculus
Database: Gene Ontology annotations
Description: The process whose specific outcome is the progression of the neural tube over time, from its formation to the mature structure. The mature structure of the neural tube exists when the tube has been segmented into the forebrain, midbrain, hindbrain and spinal cord regions. In addition neural crest has budded away from the epithelium.
Identifier: GO:0021915
Parent terms: is a tube development; is a epithelium development; part of nervous system development; part of chordate embryonic development
Child terms with annotated genes: neural tube formation (131); neural tube patterning (41); floor plate development (10)
Aspect: biological process
Evidence codes: IBA biological aspect of ancestor; IDA direct assay; IEA electronic annotation; IEP expression pattern; IGI genetic interaction; IMP mutant phenotype; ISO sequence orthology; NAS non-traceable author statement

Genes annotated directly (52):
- Aldh1a2 (aldehyde dehydrogenase family 1, subfamily A2): involved in, IEA; ISO
- Stil (Scl/Tal1 interrupting locus): acts upstream of or within, IMP (results in development of neural tube) PMID:10385121
- Epha2 (Eph receptor A2): acts upstream of or within, IMP PMID:11287184
- Kif3a (kinesin family member 3A): acts upstream of or within, IMP (occurs in neural tube) PMID:10330409
- Grhl2 (grainyhead like transcription factor 2): acts upstream of or within, IMP (results in development of neural tube) PMID:21377456 | involved in, IBA
- Med12 (mediator complex subunit 12): acts upstream of or within, IMP PMID:20589884
- Nog (noggin): acts upstream of or within, IMP PMID:9585504
- Tulp3 (TUB like protein 3): acts upstream of or within, IMP PMID:19286674
- Hes5 (hes family bHLH transcription factor 5): acts upstream of or within, IGI with Hes1 (results in development of tail neural tube) PMID:10804175
- Kat5 (K(lysine) acetyltransferase 5): involved in, IDA PMID:30655546
- Sfrp1 (secreted frizzled-related protein 1): acts upstream of or within, IGI with Sfrp2 PMID:19850029
- Ttbk2 (tau tubulin kinase 2): acts upstream of or within, IMP (occurs in embryo) PMID:23141541
- Nf1 (neurofibromin 1): acts upstream of or within, IGI with Pax3 (results in development of neural tube) PMID:10419687
- Tcf7l2 (transcription factor 7 like 2, T cell specific, HMG box): acts upstream of or within, IGI with Tcf7 PMID:15057272
- Dact1 (dishevelled-binding antagonist of beta-catenin 1): involved in, IEA; ISO
- Phgdh (3-phosphoglycerate dehydrogenase): acts upstream of or within, IMP PMID:19114063
- Pax3 (paired box 3): acts upstream of or within, IGI with Nf1 (results in development of neural tube) PMID:10419687 | involved in, IEA
- Sema3c (sema domain, immunoglobulin domain (Ig), short basic domain, secreted, (semaphorin) 3C): involved in, IEP PMID:19666519
- Wdpcp (WD repeat containing planar cell polarity effector): involved in, NAS PMID:27158779
- Ambra1 (autophagy/beclin 1 regulator 1): acts upstream of or within, IMP PMID:17589504
- Trim71 (tripartite motif-containing 71): involved in, IDA PMID:22508726
- Plod3 (procollagen-lysine, 2-oxoglutarate 5-dioxygenase 3): acts upstream of or within, IMP PMID:16467571
- Nup133 (nucleoporin 133): acts upstream of or within, IMP (occurs in neural tube) PMID:18539113
- Lrp6 (low density lipoprotein receptor-related protein 6): acts upstream of or within, IGI with Wnt5a (results in development of neural tube) PMID:19795512
- Fuz (fuzzy planar cell polarity protein): involved in, NAS PMID:27158779
- Fkbp8 (FK506 binding protein 8): acts upstream of or within, IMP (results in development of neural tube) PMID:18590716
- Intu (inturned planar cell polarity protein): acts upstream of or within, IMP (occurs in embryo) PMID:25774014 | involved in, NAS PMID:27158779
- Sall1 (spalt like transcription factor 1): acts upstream of or within, IGI with Sall4 (results in development of neural ectoderm) PMID:18818376
- Dchs1 (dachsous cadherin related 1): acts upstream of or within, IMP (results in development of spinal cord) PMID:21303848
- Gli2 (GLI-Kruppel family member GLI2): acts upstream of or within, IMP PMID:19056373
- Tcf7 (transcription factor 7, T cell specific): acts upstream of or within, IGI with Tcf7l2 PMID:15057272
- Tgfb1 (transforming growth factor, beta 1): involved in, IMP PMID:7600998
- Sall2 (spalt like transcription factor 2): acts upstream of or within, IMP (results in development of tail neural tube) PMID:18818376
- Sall4 (spalt like transcription factor 4): acts upstream of or within, IGI with Sall2 (results in development of neural ectoderm) PMID:18818376; IGI with Sall1 (results in development of neural ectoderm) PMID:18818376
- Zfp36l1 (zinc finger protein 36, C3H type-like 1): acts upstream of or within, IMP PMID:15226444
- Tbc1d32 (TBC1 domain family, member 32): acts upstream of or within, IMP PMID:20159594
- Plxna2 (plexin A2): involved in, IEP PMID:19666519
- Kdm6a (lysine (K)-specific demethylase 6A): acts upstream of or within, IMP PMID:23028370
- Gdf7 (growth differentiation factor 7): acts upstream of or within, IMP (results in development of neural tube) PMID:10693795
- Akp3 (alkaline phosphatase 3, intestine, not Mn requiring): acts upstream of or within, IMP PMID:1682057
- Hes1 (hes family bHLH transcription factor 1): acts upstream of or within, IGI with Hes5 (results in development of tail neural tube) PMID:10804175; IGI with Hes3 (results in development of neural tube) PMID:11500373
- Cecr2 (CECR2, histone acetyl-lysine reader): acts upstream of or within, IMP PMID:22045912
- Sfrp2 (secreted frizzled-related protein 2): acts upstream of or within, IGI with Sfrp1 PMID:19850029
- C2cd3 (C2 calcium-dependent domain containing 3): acts upstream of or within, IMP PMID:19004860
- Gli3 (GLI-Kruppel family member GLI3): acts upstream of or within, IMP (results in development of midbrain) PMID:8387379
- Ift172 (intraflagellar transport 172): acts upstream of or within, IMP (occurs in embryo) PMID:19521792
- Hes3 (hes family bHLH transcription factor 3): acts upstream of or within, IGI with Hes1 (results in development of neural tube) PMID:11500373
- Notch1 (notch 1): acts upstream of or within, IMP PMID:7789282
- Inka1 (inka box actin regulator 1): acts upstream of or within, IMP PMID:20175189
- Marcks (myristoylated alanine rich protein kinase C substrate): involved in, IMP PMID:30655546
- Itpk1 (inositol 1,3,4-triphosphate 5/6 kinase): acts upstream of or within, IMP PMID:19482943
- Wnt5a (WNT family member 5A): acts upstream of or within, IGI with Lrp6 (results in development of neural tube) PMID:19795512

Genes annotated directly: involved in, IEA (4):
Pkd2, Pax7, Pkd1, Dvl1

Complexes and other annotated entities (1):
- CPLANE complex: involved in, NAS PMID:27158779

Further genes annotated to more specific terms (141):
Abl1, Abl2, Adm, Alx1, Apaf1, Arhgap35, Arid1a, Arl13b, Atp6ap2, Bbs4, Bcl10, Bmi1, Bmp4, Bmp5, Bmp7, Brd2, Brpf1, Casp3, Casp8, Cby1, Cc2d2a, Cdk20, Celsr1, Cfl1, Cited2,
Cobl, Coq7, Cthrc1, Deaf1, Dlc1, Dsp, Dvl2, Dzip1l, En1, Enah, Ferd3l, Fgf8, Folr1, Foxa1, Foxa2, Foxb1, Fzd3, Fzd6, Gas1, Gatad2a, Gbx2, Glmn, Grhl3, Gsc, Hectd1,
Hif1a, Ift122, Ift140, Ift38, Ift52, Ift54, Ift57, Ipmk, Kat2a, Kdm2a, Kdm2b, Kif20b, Lhx2, Lias, Lmo4, Lrp2, Luzp1, Map3k7, Mib1, Mks1, Mnx1, Mthfd1, Mthfd1l, Mthfr, Nckap1,
Nodal, Nup50, Opa1, Ovol2, Pax2, Pax6, Pfn1, Phactr4, Plxnb2, Prickle1, Prkaca, Prkacb, Psen1, Psen2, Ptch1, Ptk7, Rab23, Rala, Rara, Rarg, Rgma, Rnf220, Rock2, Rpgrip1l, Rps7,
Scrib, Sdc4, Sec24b, Sema4c, Setd2, Shh, Shroom3, Ski, Slc39a12, Smarca1, Smarca5, Smo, Sox17, Specc1l, Spint1, Spint2, Ssbp3, St14, Stk3, Stk4, Sufu, T, Tctn1, Tead2, Tfap2a,
Tgfb2, Tgif1, Tmed2, Tmem107, Traf6, Tsc1, Tsc2, Twist1, Vangl2, Vasp, Wdr83, Wnt1, Wnt3a, Zeb2, Zic2, Zic5
